cellular response to lithium ion
Dictyostelium discoideum, Gene Ontology annotations

Any process that results in a change in state or activity of a cell (in terms of movement, secretion, enzyme production, gene expression, etc.) as a result of a lithium (Li+) ion stimulus.

Identifier: GO:0071285
Parent terms: is a response to lithium ion; is a cellular response to metal ion
Aspect: biological process
Evidence codes: IMP mutant phenotype

Genes annotated directly (2):
- DDB_G0291342 (C2H2-type zinc finger-containing protein): acts upstream of or within, IMP (part of sorocarp development) PMID:22944283
- dgkA (diacylglycerol kinase): acts upstream of or within, IMP PMID:30135067
